Relations of Homo sapiens RGS9 in MSigDB transcription factor motif sets, through Pathway Commons

RGS9 has its expression controlled by FOXO4; LEF1.